WAY-633228
Homo sapiens, Probes & Drugs

Targets (7):
- AMPC: biochemical pActivity 6.5
- GAA (alpha glucosidase): biochemical pActivity 4.4
- HTT (huntingtin): biochemical pActivity 4.45
- KDM4E (lysine demethylase 4E): biochemical pActivity 4.45
- LMNA (lamin A/C): biochemical pActivity 4.7
- MAPK1 (mitogen-activated protein kinase 1): biochemical pActivity 4.5
- RORC (RAR related orphan receptor C): biochemical pActivity 5.3
